Transcription factor: SOX30 (SRY-box transcription factor 30)
Species: Homo sapiens
Database: ChEA3 tissue library, lymphatic
Content: genes co-expressed with the factor in samples of this tissue

Co-expressed genes (300):
ACTG1P20, RPS9P1, EXOSC10, AP1G2, AC016700.4, HLA-T, OSBPL3, RAET1K, RP11-1365D11.1, ACTG1P23, SMARCAL1, IGLVVI-22-1, BCRP4, OR7E22P, KTI12, RP11-119H12.4, APOBEC3G, WDR64, CKLF-CMTM1, ERCC8, RP11-793I11.1, KHDRBS2, SUMO1P1, TMEM209, TRPV2,
GGTLC2, GTF3C2, POM121L4P, NDUFA5P11, RAMAC, DASS-397D15.4, TCP10L, ARL2BP, IL27RA, RNF126P1, TRIM34, CTD-2547E10.5, RP11-511I11.1, TTC4, LDAH, SNX19P3, CNOT10, CIMAP1C, TSPYL4, RP11-727F15.14, ASS1P12, ZKSCAN7, TTLL10, IGLV10-67, TATDN2P1,
RP11-927P21.7, TMEM256-PLSCR3, RP11-690C23.3, ANXA6, PIK3CD, USP21, XYLT1, KRT18P7, SNRPCP19, C9orf153, RHOF, SKIC8, HDAC9, FARS2, AC006033.22, RP11-561N12.6, USP10, GOT2P3, AC114755.7, CH17-258A22.4, CNN2P9, RP11-281J9.1, PRMT2IP, MED30, LL22NC03-80A10.6,
CD300C, RASGEF1B, FRG1JP, LRRC37A6P, RP11-517P14.7, AK3P5, TLR12P, RP3-407E4.4, IGHV4-34, APOBEC3C, BCAS1, PMS2P4, SUMO1P3, SEPTIN7P9, SF3A3P1, PIM2, ZNF595, ACTG1P1, C1GALT1, ZNF764, TTLL13, POM121L1P, OR2A25, KBTBD6, PAICSP6,
RPSAP13, RPL31P15, GPATCH3, RP11-107C16.2, TMEM167A, MTCYBP21, AK4P3, CEP152, GNG2, ZBTB16, SASH3, SLC37A1, RP11-267J23.4, RP11-145A3.4, PRR13, IGLV3-19, RP11-529H20.3, CNN2P4, RAB28, MTMR8, RPS2P32, CTB-23I7.3, IST1, STAP1, IDI1,
OR4C45, ASH2LP1, TNFSF11, CETN1, PDE6G, SUV39H1, SIGLEC17P, CYB5B, GPR65, IGLVI-56, IL16, RP11-91K8.4, LRRIQ3, LTA4H, DPPA3P1, RPA2, CS, RP11-313P13.4, RAB11FIP1, DDX19B, FAM120B, RGS9, ORC3, SNX20, RP11-368J21.4,
RBM4B, ARK2N, RP11-705C15.2, NT5C1B, DIS3L2, RP13-359K18.1, ERAP1, FRG1FP, DIS3L, EEF1DP4, CATSPER1, METTL15P1, PCED1B, RP11-421K23.1, RP11-18B16.1, PLEKHM3, RP5-1009N12.1, ZNF211, ATXN7L3B, C3orf38, SLC25A1P5, ARF4P2, PRAMENP, MEMO1, RP11-379K17.5,
TSPY15P, CTC-512J14.7, RP11-217O12.1, RP11-167N4.4, MCM5, EPS15L1, GPN1, CENPBD2P, UBE3B, MAP1LC3B2, ALG1L10P, CALM1, TKTL1, RP11-613M5.1, YWHAZ, TMEM229B, TIMELESS, SIGLEC20P, LRRC37A13P, RP11-481K16.2, LAIR2, ZNF16, AC013264.1, ATF7, TIAM1,
RP11-478C6.2, CPAP, GOLM2, KCP, RP11-78F17.3, CFAP20, SCYL3, GPR68, NSUN6, TNF, RP11-700P18.2, RPP38, KLRF2, AL078584.1, NINJ2, RNF2, BEND4, AC002429.5, TRIM21, FAM169A, RP11-1396O13.22, PACC1, IGLV5-52, MYD88, TADA1,
SLC5A2, PCIF1, IMPA1, ESYT1, ACTBP1, RP11-275F13.3, NUP37, RP3-486I3.4, CNOT9, PEDS1-UBE2V1, GPR142, STK26, LRRC63, WDR77, RP5-827A12.2, SH2D1B, RAP1GDS1, TNFRSF4, PARP16, PDZK1, METTL17, NUDT14, RSL24D1P9, RGS2, YWHAEP7,
B3GNT7, LEKR1, RAC2, NDUFAF4P1, GIT2, HGS, UBE2V1P9, OR5AU1, TMSB15B, ACTG1P11, ACTG1P2, RIOX2, RP11-545E8.1, HEXA, TRIB2, MRPL42P6, RP11-381E24.1, STN1, PTMAP4, RP3-415N12.1, FRG1DP, CACFD1, STX18, MED6, SMG1P2,
ACTG1P21, OR7A3P, WASHC5, PLEKHN1, RP11-425L10.1, RPL26P34, TRGV9, RP11-715J22.1, CCDC184, OR55B1P, EFL1, CH17-64J14.6, SASS6, RUNX2, RP11-863K10.4, KLHL34, SNAPC5, TMEM128, ZNF285BP, STX17, CTC-457E21.5, MRTFA, PHKG2, CDY10P, PLEKHA2
